Cleft Lip
Homo sapiens, Harmonizome dataset DisGeNET Gene-Phenotype Associations

Link: https://www.disgenet.org/browser/0/1/0/C1298692
Set type: phenotype
Association: gene-phenotype associations curated from genetic association studies
Measurement: genetic association by data aggregation from genome-wide association and other genetic association studies

Genes (74):
- ABCA4 (ATP binding cassette subfamily A member 4)
- BCL3 (BCL3 transcription coactivator)
- BMP4 (bone morphogenetic protein 4)
- CALML3 (calmodulin like 3)
- CCL2 (C-C motif chemokine ligand 2)
- CDH1 (cadherin 1)
- CKAP4 (cytoskeleton associated protein 4)
- COL21A1 (collagen type XXI alpha 1 chain)
- COTL1 (coactosin like F-actin binding protein 1)
- CRISPLD2 (cysteine rich secretory protein LCCL domain containing 2)
- CRNKL1 (crooked neck pre-mRNA splicing factor 1)
- CSRP3 (cysteine and glycine rich protein 3)
- DEFB1 (defensin beta 1)
- DMD (dystrophin)
- DROSHA (drosha ribonuclease III)
- ELAVL2 (ELAV like RNA binding protein 2)
- EPHB3 (EPH receptor B3)
- ERBB4 (erb-b2 receptor tyrosine kinase 4)
- F13A1 (coagulation factor XIII A chain)
- FGFR1 (fibroblast growth factor receptor 1)
- FGFR2 (fibroblast growth factor receptor 2)
- FOXE1 (forkhead box E1)
- FPGS (folylpolyglutamate synthase)
- GADD45G (growth arrest and DNA damage inducible gamma)
- GJA1 (gap junction protein alpha 1)
- GREM1 (gremlin 1, DAN family BMP antagonist)
- GSTM1 (glutathione S-transferase mu 1)
- GSTT1 (glutathione S-transferase theta 1)
- HHAT (hedgehog acyltransferase)
- IRF6 (interferon regulatory factor 6)
- MAFB (MAF bZIP transcription factor B)
- MMP1 (matrix metallopeptidase 1)
- MMP9 (matrix metallopeptidase 9)
- MSX1 (msh homeobox 1)
- MTHFR (methylenetetrahydrofolate reductase)
- NECTIN1 (nectin cell adhesion molecule 1)
- NEK2 (NIMA related kinase 2)
- NHLH1 (nescient helix-loop-helix 1)
- NR1D1 (nuclear receptor subfamily 1 group D member 1)
- NTN1 (netrin 1)
- OFD1 (OFD1 centriole and centriolar satellite protein)
- PAX9 (paired box 9)
- PDGFC (platelet derived growth factor C)
- PDPK1 (3-phosphoinositide dependent protein kinase 1)
- PHF8 (PHD finger protein 8)
- PTCH1 (patched 1)
- RARA (retinoic acid receptor alpha)
- RBP4 (retinol binding protein 4)
- RFC1 (replication factor C subunit 1)
- RPE65 (retinoid isomerohydrolase RPE65)
- RPL5 (ribosomal protein L5)
- RUNX2 (RUNX family transcription factor 2)
- RYK (receptor like tyrosine kinase)
- SLC19A1 (solute carrier family 19 member 1)
- SLC2A1 (solute carrier family 2 member 1)
- SLC31A1 (solute carrier family 31 member 1)
- SMC1A (structural maintenance of chromosomes 1A)
- SUMO1 (small ubiquitin like modifier 1)
- TACC1 (transforming acidic coiled-coil containing protein 1)
- TBCA (tubulin folding cofactor A)
- TBX22 (T-box transcription factor 22)
- TFAP2A (transcription factor AP-2 alpha)
- TGFA (transforming growth factor alpha)
- TGFB1 (transforming growth factor beta 1)
- TGFB3 (transforming growth factor beta 3)
- THRA (thyroid hormone receptor alpha)
- TOX3 (TOX high mobility group box family member 3)
- TP63 (tumor protein p63)
- TTF2 (transcription termination factor 2)
- TYMS (thymidylate synthetase)
- UVRAG (UV radiation resistance associated)
- VAX1 (ventral anterior homeobox 1)
- WNT10A (Wnt family member 10A)
- WNT9B (Wnt family member 9B)
